# GOMF_OXIDOREDUCTASE_ACTIVITY_ACTING_ON_CH_OR_CH2_GROUPS_QUINONE_OR_SIMILAR_COMPOUND_AS_ACCEPTOR

Organism: Mus musculus
Source: MSigDB 2026.2.Mm, GO molecular function

oxidoreductase activity, acting on CH or CH2 groups, quinone or similar compound as acceptor

Members (14):
- Cyp2c29 (cytochrome P450, family 2, subfamily c, polypeptide 29)
- Cyp2c50 (cytochrome P450, family 2, subfamily c, polypeptide 50)
- Cyp2c54 (cytochrome P450, family 2, subfamily c, polypeptide 54)
- Cyp1a2 (cytochrome P450, family 1, subfamily a, polypeptide 2)
- Cyp2c66 (cytochrome P450, family 2, subfamily c, polypeptide 66)
- Cyp2c39 (cytochrome P450, family 2, subfamily c, polypeptide 39)
- Cyp2c65 (cytochrome P450, family 2, subfamily c, polypeptide 65)
- Cyp2c38 (cytochrome P450, family 2, subfamily c, polypeptide 38)
- Cyp2c40 (cytochrome P450, family 2, subfamily c, polypeptide 40)
- Cyp3a13 (cytochrome P450, family 3, subfamily a, polypeptide 13)
- Cyp2c69 (cytochrome P450, family 2, subfamily c, polypeptide 69)
- Cyp2c68 (cytochrome P450, family 2, subfamily c, polypeptide 68)
- Cyp2c37 (cytochrome P450, family 2. subfamily c, polypeptide 37)
- Cyp2c67 (cytochrome P450, family 2, subfamily c, polypeptide 67)

Exact source: GO:0033695
